# Tenesmus

Organism: Homo sapiens
Source: Human Phenotype Ontology gene annotations

A repeated, painful urge to defecate without excreting stool.

Genes with this phenotype in their diseases (1):
- GLA (galactosidase alpha): Fabry disease (OMIM:301500)

Identifier: HP:0012702
Parent terms: is a Abnormal large intestine physiology
